# sterol binding

Organism: Candida albicans SC5314
Source: Gene Ontology annotations
Aspect: molecular function
Evidence codes: IBA biological aspect of ancestor; IEA electronic annotation

Binding to a sterol, a steroid containing a hydroxy group in the 3 position, closely related to cholestan-3-ol.

Genes annotated directly (1):
- CAALFM_C109840CA (uncharacterized protein): enables, IEA

Genes annotated directly: enables, IBA (7):
- OBPA (oxysterol-binding protein related protein)
- OSH2
- OSH3 (oxysterol-binding protein related protein)
- CAALFM_C600890WA (uncharacterized protein)
- CAALFM_C107440WA (uncharacterized protein)
- CAALFM_CR01280CA (sterol transporter)
- NCR1 (sphingolipid transporter)

Further genes annotated to more specific terms (3):
RBE1, OSH4, RBT4

Identifier: GO:0032934
Parent terms: is a steroid binding
Child terms with annotated genes: oxysterol binding (1); cholesterol binding (2)
